Kinase: CSNK2A2 (casein kinase 2 alpha 2)
Species: Homo sapiens
Database: KEA3, ARCHS4.coexp library
Content: genes co-expressed with the kinase across public RNA-seq samples

Co-expressed genes (300):
POLR3G, CRIPTO, BMS1, BNIP3P17, ZC3H4, STIL, TOR1AIP2, NUP43, SENP5, IGF2BP1, CSNK2A1, NAA15, EIF1AD, SLC35F2, ADAM5, UBE2G1, RNF133, BUB1B, FUBP1, PAICS, TLK1, USP9YP6, PAK1IP1, BUB1, USP22,
CDC123, DCUN1D4, BZW1, CBX5, CHP1, EPRS1, SBNO1, HNRNPA2B1, MCM3, TCERG1, TRIM71, ILF2, WDR43, TIAL1, TARDBP, MCM10, BAG4, SHISA2, USP7, CCDC54, EIF4EP2, TRA2A, FAM117B, PRPF40A, SET,
STRN3, MORF4L1, BIRC5, ZIC2, SMC3, AASS, CTTN, TXLNA, NASP, DPPA4, HSPD1, LCLAT1, KIF4A, IARS1, SLC16A1, KIF20B, CPSF3, CKAP5, CCNG1, BCAT1, FAM234B, CASP2, SRSF6, OR5V1, RAP2B,
HSP90AB1, DDX21, PTBP2, DNAJC3, TICRR, RDX, SUDS3, CTPS1, CHEK1, NUDCD1, CCT8, ZFP42, SUGT1, UBL4B, DNAJA2, TCP1, ZNF280B, XRCC5, WDR12, KPNA2, POLA1, DHX33, ANP32E, METAP1, DNMT3A,
ERCC6L, ADAM10, SLX4IP, NUP107, MTAP, PSMD12, SLC39A10, MAK16, ORC1, G3BP1, PSMD11, DCAF13, ENAH, EIF3E, MAPK6, SALL4, PSIP1, MAD2L1, RAN, RANBP6, RPL7P17, RRP1B, WASHC5, SUPT16H, THRAP3,
DCP2, MSH2, PSAT1, PARPBP, NCAPG2, MTHFD2, PAFAH1B2, RPL7L1P11, RO60, PRM2, ABCE1, SRSF3, BRD3, PDS5B, AGO1, LARS1, TERF1, PPP6R3, UBE2U, SLC25A5, EYA3, DTL, NR6A1, SMARCC1, LARP4,
PPP1CB, NUP155, SKA3, AEBP2, TMEM41B, RPL12P30, PMFBP1, SSB, CDV3, OR5B21, ADNP, NOL10, CDK13, CAPZA1, CDC7, ARL2BPP3, SERINC5, HEATR1, CDC6, MIER1, CXADR, WDR75, GAN, KIF23, MTPAP,
CCNB1, ANKRD40, CDC25A, UBA6, CCND2, DIAPH3, NOLC1, RCC2, LARP1, CCDC126, BEND3, YWHAE, EXO1, PHC1, ADD2, RAP2C, TSPYL1, RRP15, NUP50, PAN3, SLC30A7, MIMS1, ZNF146, KIF15, EIF2S3,
EIF3M, IDH1, ARF6, TMEM209, RSL1D1, ARID2, MMS22L, LETM1, TARS1, MAPK1IP1L, NONO, LSM12, NDC1, CCT5, DLGAP5, SMC2, PDSS1P2, NUP98, ARHGAP11A, PDPR, USP31, CNOT9, RAD21, KPNA6, TMEM33,
ZNF121, GDI2, CSNK1A1, HELLS, SEBOX, UTP20, CDCA2, SGPL1, GINS1, WNK3, SYNCRIP, ZNF45, TTC39C, DCUN1D1, NAP1L1, DNA2, BROX, GART, LIN28B, HNRNPH1, TTLL6, L1TD1, NAE1, GMPS, MRPL42,
QSER1, MELK, SKIL, TPX2, PLK4, CATSPERT, ETNK1, RBBP4, HNRNPA1, SINHCAF, BLM, PIAS3, IGLV3-13, CSE1L, CSTF1, EIF2S1, FANCD2, LRPPRC, TBL1XR1, AK4, YWHAZ, TRIM59, USP44, TMX1, IQCF5,
ELOVL6, NPM1, CNOT1, PHACTR2, SAR1A, LDHB, SRSF10, ZNF682, TMTC3, CACUL1, ABHD12B, GTF2E1, IGF2BP3, WDHD1, EEF1A1, IPO5, BARD1, MSH6, IQCF1, DNAJC16, EIF4E, ZNF286A, FANCI, VSIG10, KNSTRN
